# Ndn (necdin, MAGE family member)

Organism: Mus musculus
Source: TFLink, small- and large-scale evidence

Targets (4):
- Myc (Myc proto-oncogene, bHLH transcription factor)
- Cdkn2a (cyclin dependent kinase inhibitor 2A)
- Cdk1 (cyclin dependent kinase 1)
- Dlx2 (distal-less homeobox 2)
